# GOBP_GLYCEROL_CATABOLIC_PROCESS

Organism: Homo sapiens
Source: MSigDB 2026.2.Hs, GO biological process

glycerol catabolic process

Members (5):
- GK (glycerol kinase)
- TKFC (triokinase and FMN cyclase)
- GPD2 (glycerol-3-phosphate dehydrogenase 2)
- GK2 (glycerol kinase 2)
- GK5 (glycerol kinase 5)

Exact source: GO:0019563
